# WM983B SKIN

Organism: Homo sapiens
Source: Enrichr library Cancer Cell Line Encyclopedia
Set type: genes highly expressed in a cancer cell line relative to other lines
Resource: https://portals.broadinstitute.org/ccle/home

Genes (115):
- ANKRD30B (ankyrin repeat domain 30B)
- ANO4 (anoctamin 4)
- APOLD1 (apolipoprotein L domain containing 1)
- APRG1 (APRG1 tumor suppressor candidate)
- ATXN7 (ataxin 7)
- BASP1-AS1 (BASP1 antisense RNA 1)
- BCAS3 (BCAS3 microtubule associated cell migration factor)
- C14orf180 (chromosome 14 open reading frame 180)
- C20orf173 (chromosome 20 open reading frame 173)
- C6orf118 (chromosome 6 open reading frame 118)
- CAPN3 (calpain 3)
- CCL27 (C-C motif chemokine ligand 27)
- CD300LF (CD300 molecule like family member f)
- CDH19 (cadherin 19)
- CFAP20DC (CFAP20 domain containing)
- CIMIP6 (ciliary microtubule inner protein 6)
- CSN1S2AP (casein alpha s2 like A, pseudogene)
- DCT (dopachrome tautomerase)
- DIRAS1 (DIRAS family GTPase 1)
- DSPP (dentin sialophosphoprotein)
- EBF3 (EBF transcription factor 3)
- EDNRB (endothelin receptor type B)
- EGR3 (early growth response 3)
- EN2 (engrailed homeobox 2)
- ENPP7 (ectonucleotide pyrophosphatase/phosphodiesterase 7)
- ENTHD1 (ENTH domain containing 1)
- FMN1 (formin 1)
- FOXD3 (forkhead box D3)
- FUT5 (fucosyltransferase 5)
- GALNT9 (polypeptide N-acetylgalactosaminyltransferase 9)
- GARIN4 (golgi associated RAB2 interactor family member 4)
- GOT1L1 (glutamic-oxaloacetic transaminase 1 like 1)
- GPR37L1 (G protein-coupled receptor 37 like 1)
- GRIK1-AS1 (GRIK1 antisense RNA 1)
- H1-9P (H1.9 linker histone, pseudogene)
- IHO1 (interactor of HORMAD1 1)
- IL1RAPL1 (interleukin 1 receptor accessory protein like 1)
- LHX8 (LIM homeobox 8)
- LILRA4 (leukocyte immunoglobulin like receptor A4)
- LINC00326 (long independently transcribed non-coding RNA 326)
- LINC00327 (long independently transcribed non-coding RNA 327)
- LINC00518 (long independently transcribed non-coding RNA 518)
- LINC01561 (long independently transcribed non-coding RNA 1561)
- LINC01588 (long independently transcribed non-coding RNA 1588)
- LINC02915 (long independently transcribed non-coding RNA 2915)
- LOC100505500
- LOC100505659
- LOC100505862
- LOC100505983
- LOC100506425
- LOC100506553
- LOC100506769
- LOC100506790 (uncharacterized LOC100506790)
- LOC100506999
- LOC100507007
- LOC100507039
- LOC100507062
- LOC100507146
- LOC100507419
- LOC149134
- LOC157273 (uncharacterized LOC157273)
- LOC221122
- LOC254099
- LOC285000
- LRTM2 (leucine rich repeat transmembrane protein 2)
- LZTS1 (leucine zipper tumor suppressor 1)
- MATN1 (matrilin 1)
- MPZ (myelin protein zero)
- MUC7 (mucin 7, secreted)
- MYADML2 (myeloid associated differentiation marker like 2)
- NFATC2 (nuclear factor of activated T cells 2)
- NGFR (nerve growth factor receptor)
- NMUR1 (neuromedin U receptor 1)
- NPPC (natriuretic peptide C)
- OLIG2 (oligodendrocyte transcription factor 2)
- OR10H1 (olfactory receptor family 10 subfamily H member 1)
- PLP1 (proteolipid protein 1)
- PMEL (premelanosome protein)
- PMP2 (peripheral myelin protein 2)
- PRB1 (proline rich protein BstNI subfamily 1)
- PSMD6 (proteasome 26S subunit, non-ATPase 6)
- PZP (PZP alpha-2-macroglobulin like)
- S100B (S100 calcium binding protein B)
- SCT (secretin)
- SDC3 (syndecan 3)
- SECISBP2L (SECIS binding protein 2 like)
- SERPIND1 (serpin family D member 1)
- SHC4 (SHC adaptor protein 4)
- SLC16A6 (solute carrier family 16 member 6)
- SLC35F1 (solute carrier family 35 member F1)
- SLC39A12 (solute carrier family 39 member 12)
- SLC5A4 (solute carrier family 5 member 4)
- SLITRK2 (SLIT and NTRK like family member 2)
- SMG7-AS1 (SMG7 antisense RNA 1)
- SNORD8 (small nucleolar RNA, C/D box 8)
- SNRPB2 (small nuclear ribonucleoprotein polypeptide B2)
- SOFU1 (sperm-oocyte fusion factor 1)
- SORCS1 (sortilin related VPS10 domain containing receptor 1)
- SPAG8 (sperm associated antigen 8)
- STGC3
- TAC4 (tachykinin precursor 4)
- THOC7 (THO complex subunit 7)
- TMC1 (transmembrane channel like 1)
- TMEM67 (transmembrane protein 67)
- TMF1 (TATA element modulatory factor 1)
- TPPP2 (tubulin polymerization promoting protein family member 2)
- TRIM51 (tripartite motif-containing 51)
- TRIM63 (tripartite motif containing 63)
- TRPV4 (transient receptor potential cation channel subfamily V member 4)
- TYR (tyrosinase)
- TYRP1 (tyrosinase related protein 1)
- UBA3 (ubiquitin like modifier activating enzyme 3)
- UCN2 (urocortin 2)
- WWTR1-AS1 (WWTR1 antisense RNA 1)
- ZCWPW2 (zinc finger CW-type and PWWP domain containing 2)
